GO term: neuropeptide binding
Species: Canis lupus familiaris
Database: Gene Ontology annotations
Description: Interacting selectively and non-covalently and stoichiometrically with neuropeptides, peptides with direct synaptic effects (peptide neurotransmitters) or indirect modulatory effects on the nervous system (peptide neuromodulators).
Identifier: GO:0042923
Parent terms: is a peptide binding
Child terms with annotated genes: neuromedin U binding (2)
Aspect: molecular function
Evidence codes: IBA biological aspect of ancestor; IEA electronic annotation

Genes annotated directly (2):
- CMKLR2 (chemerin chemokine-like receptor 2): enables, IBA
- PTGDR2 (prostaglandin D2 receptor 2): enables, IBA

Genes annotated directly: enables, IBA; IEA (8):
GPR149, NPBWR1, OPRD1, OPRM1, SSTR1, SSTR2, SSTR3, SSTR5

Genes annotated directly: enables, IEA (11):
- NPY4R (neuropeptide Y receptor Y4)
- MCHR2 (melanin concentrating hormone receptor 2)
- NPY1R (neuropeptide Y receptor Y1)
- MC4R (melanocortin 4 receptor)
- MC3R (melanocortin 3 receptor)
- SORL1 (sortilin related receptor 1)
- OPRK1 (opioid receptor kappa 1)
- NPY5R (neuropeptide Y receptor Y5)
- GPR171 (G protein-coupled receptor 171)
- MCHR1 (melanin concentrating hormone receptor 1)
- PRLHR (prolactin releasing hormone receptor)

Further genes annotated to more specific terms (2):
NMUR1 NMUR2
